Organism: Homo sapiens
Source: Harmonizome dataset GO Biological Process Annotations 2015
Set type: biological process

Genes (8):
- GOSR2 (golgi SNAP receptor complex member 2)
- VTI1A (vesicle transport through interaction with t-SNAREs 1A)
- VPS54 (VPS54 subunit of GARP complex)
- LAMP1 (lysosome associated membrane protein 1)
- RBSN (rabenosyn, RAB effector)
- VTI1B (vesicle transport through interaction with t-SNAREs 1B)
- ANKFY1 (ankyrin repeat and FYVE domain containing 1)
- AP1G1 (adaptor related protein complex 1 subunit gamma 1)

Gene list: golgi to vacuole transport
The directed movement of substances from the Golgi to the vacuole. (Gene Ontology, GO_0006896)
Link: http://amigo.geneontology.org/amigo/term/GO:0006896
